# SSFA2

Organism: Homo sapiens
Source: Enrichr library BioPlex 2017
Set type: proteins that physically interact with the named protein or belong to its complex
Resource: http://bioplex.hms.harvard.edu/

Genes (20):
- AARSD1 (alanyl-tRNA synthetase domain containing 1)
- ARC (activity regulated cytoskeleton associated protein)
- BBOX1 (gamma-butyrobetaine hydroxylase 1)
- CBL (Cbl proto-oncogene)
- DNAJC10 (DnaJ heat shock protein family (Hsp40) member C10)
- FGL2 (fibrinogen like 2)
- FKBP15 (FKBP prolyl isomerase family member 15)
- IGHA1 (immunoglobulin heavy constant alpha 1)
- IGHA2 (immunoglobulin heavy constant alpha 2 (A2m marker))
- L3MBTL2 (L3MBTL histone methyl-lysine binding protein 2)
- PCM1 (pericentriolar material 1)
- PIGR (polymeric immunoglobulin receptor)
- SGF29 (SAGA complex associated factor 29)
- STX11 (syntaxin 11)
- TAFA4 (TAFA chemokine like family member 4)
- TESPA1 (thymocyte expressed, positive selection associated 1)
- TFDP3 (transcription factor Dp family member 3)
- TPTE2 (transmembrane phosphoinositide 3-phosphatase and tensin homolog 2)
- VPS33B (VPS33B late endosome and lysosome associated)
- ZCCHC17 (zinc finger CCHC-type containing 17)
